# tryptophan synthase activity

Organism: Candida albicans SC5314
Source: Gene Ontology annotations
Aspect: molecular function
Evidence codes: IBA biological aspect of ancestor

Catalysis of the reaction: L-serine + (1S,2R)-1-C-(indol-3-yl)glycerol 3-phosphate = L-tryptophan + glyceraldehyde 3-phosphate + H2O.

Genes annotated directly (1):
- TRP5 (tryptophan synthase): contributes to, IBA

Identifier: GO:0004834
Parent terms: is a hydro-lyase activity
